# acetyl-CoA C-acetyltransferase activity

Organism: Danio rerio
Source: Gene Ontology annotations
Aspect: molecular function
Evidence codes: IBA biological aspect of ancestor; IEA electronic annotation

Catalysis of the reaction: 2 acetyl-CoA = CoA + acetoacetyl-CoA.

Genes annotated directly (1):
- acat1 (acetyl-CoA acetyltransferase 1): enables, IEA; IBA

Identifier: GO:0003985
Parent terms: is a acetyl-CoA C-acyltransferase activity; is a C-acetyltransferase activity
